Set: MITOTIC CELL CYCLE PROGRESSION AND REGULATION 1
Species: Homo sapiens
Database: Enrichr library CM4AI U2OS Protein Localization Assemblies
Set type: subunits of a protein complex or assembly
Resource: https://cm4ai.org/

Genes (13):
FKBPL, DCTN1, KNSTRN, AURKB, CLSTN1, HAUS3, CRYBB3, KLHL22, MGAT5B, TPX2, SACK1D, KLK6, KIF11
